microRNA family (representative): cel-miR-1829a-5p
Species: Caenorhabditis elegans
Database: TargetScan Worm 6.2
Method: predicted from conserved seed matches in 3' UTRs; 8mer sites are usually the strongest, then 7mer-m8 and 7mer-A1

Predicted targets with a conserved site (5):
- cdc-25.2 (M-phase inducer phosphatase;M-phase inducer phosphatase cdc-25.2)
- coh-1 (Rad21/Rec8-like protein C-terminal eukaryotic domain-containing protein;Rad21_Rec8 domain-containing protein)
- cpb-1 (Cytoplasmic polyadenylation element-binding protein 1)
- mom-5 (Protein mom-5)
- sdha-1 (Succinate dehydrogenase)
